Disease: Coffin-Siris syndrome 8
Species: Caenorhabditis elegans
Database: Alliance of Genome Resources disease annotations
Description: A Coffin-Siris syndrome characterized by variable degrees of impaired intellectual development including speech impairment, hypotonia, feeding difficulties, and behavioral abnormalities and variable occurence of other dysmophic features that has material basis in heterozygous mutation in the SMARCC2 gene on chromosome 12q13.
Identifier: DOID:0112367
Synonyms: CSS8; SMARCC2-RELATED BAFOPATHY; SMARCC2-RELATED CONDITION
Parent terms: is a Coffin-Siris syndrome
Evidence codes: IEA electronic annotation

Associated genes (1):
- swsn-1 (SANT domain-containing protein;SWI/SNF complex subunit SMARCC2;SWIRM-assoc_1 domain-containing protein): implicated via orthology, IEA based on SMARCC2 (Hsa)
